TCF24 human tf ARCHS4 coexpression
Homo sapiens, Enrichr library ARCHS4 TFs Coexp

Set type: genes whose expression correlates most with the named gene across public RNA-seq samples
Resource: http://amp.pharm.mssm.edu/archs4

Genes (299):
C1DP2, SNAI1P1, ZSCAN4, MBD3L2, ZNF675, RFXAP, IL13, TAS1R1, PRAMEF20, ZNF723, SUMO2P3, ZNF569, PRAMEF6, PRAMEF8, RP11-927P21.7, EIF4EP1, KHDC3L, PRAMEF9, PKD1L3, FBXL4, RP11-341D18.2, RPL15P18, EEF1DP4, HNRNPCL3, IL17B,
CEACAM6, RP11-20I20.1, TRAV8-4, ATP1B3P1, PSMA2P1, MOGAT1, UTP4, CH17-270A2.2, RP11-665C16.1, MFSD8, PRAMEF11, RP11-154D6.2, RP5-981L23.2, PRAMEF1, TPRX2, RP11-305O4.2, TRIM75, KLF17, TRBV7-9, TRBV7-3, TMEM165, ARL5B, RP11-432M8.17, RFPL4A, PRAMEF4,
GDF9, RP1-228P16.7, LLPH, ALKBH3, PRSS58, IL4, PDXDC2P, ESCO1, RP11-532F6.2, FBXO5, IRAK1BP1, RRN3, GPR119, FAM43B, PRAMEF18, SUGT1P3, HNRNPCL1, SRSF10P1, NOL9, RP3-454G6.2, GVQW1, OR7E22P, AC007040.11, AMD1, RAD51C,
DENND4A, SERTAD3, PRXL2A, DBR1, TRAF2, ZSCAN5B, ANKS4B, HNRNPCL4, CTD-2574D22.6, FGGY, ZNF534, RPL18AP8, PRAMEF12, RP11-687F6.4, RP11-453N18.1, PRAMEF22, TRIM53AP, PRAC2, ABCC6P1, ALG1L1P, IL33R, ALKBH4, TMEM92, KB-1562D12.2, FAM135B,
TSC22D2, MBIP, FAM110D, ALG1L15P, GIP, CFAP58, GTF2IP5, HSPE1P13, TMEM210, ZNF597, PRAMEF26, RP11-24B13.2, CENPA, RSPH10B, YY1, CPEB1, UQCC4, TPRX1, PRAMEF27, RP11-1017G21.3, FER, ZNF679, NDUFB10P2, EYA3, SCAPER,
AQR, CMTM8, SPMIP9, PRAMEF25, EIF1B, EGLN1P1, LEUTX, HNRNPCL2, RP11-535M15.2, ETFDH, MROH5, RP11-166O4.4, ARHGAP1, MAJIN, SARAF, NAA11, RP11-147L13.7, SSTR3, RP11-1217F2.22, RP11-671E7.1, EIF4A3, NOC2LP2, PRAMEF5, GTF2E2, SERTAD1,
RP11-793H13.12, DNAJC15, SMIM10L1, RP5-836E8.1, CNNM1, SLC25A53, SERP1, OOSP2, DPPA3P2, ZMAT5, VN2R19P, RP11-402P6.15, AURKC, ZNF716, AC078899.3, RFPL4AL1, DPPA5, ZNF394, RP11-257K9.8, OTOGL, PBOV1, RP11-73B8.2, TCHHL1, RP11-554D14.4, ZNF280A,
ZNF846, HHIPL2, MBD3L3, XKR5, RP11-33B1.1, MPZL3, CBX6, TRIM60, NAA20, RBMY1A1, SLC22A5, PPA2, TTR, RP11-310N16.1, BRDT, RAD52, DPPA3, XRRA1, TAF9B, WTAP, PPP4R3A, PTGR3, NANOGNB, TRAV8-2, GATA6,
ARL4D, KNOP1, SNAP29, GK5, CTB-25J19.1, AC124914.3, RASGEF1B, KNOP1P4, PRAMEF15, GINS3, KLHL42, AC026248.1, UBE2B, OVOL2, GDPD4, RP1-179N16.3, PRAMEF19, BTN1A1, NALCN, CAPN7, RFPL4B, YRDC, MRPS30, MFAP1, UBR3,
SHQ1, SLC6A5, ZIM3, RP11-88I21.1, SSX2B, FAM53C, CCDC59, TEX19, MRPL19, DPRX, FAR2P1, MED26, TRAV1-2, DNAJA1P2, BECN2, ZNF14, RP3-342P20.2, OSER1, TLE6, RP11-265D19.6, HSPA8P7, ARGFX, HYLS1, MGAT4EP, TMC3,
TRBV4-2, KHDC1P1, RP1-37M3.8, USP33, TIMM8A, MCUB, ARHGAP42P5, HSPA8P16, RFX6, DPH3, EGFEM1P, TOPAZ1, PRAMEF14, GPR22, PRAMEF17, DUXB, MFSD2A, KHDC1L, FAR2P3, CTC-448F2.6, CCNE1, FOXR1, RP11-561N12.2, FAM151A, RPF1,
PDCL3, HOXD13, SOX15, PHTF2, DUXA, ZNF735, FRMPD2B, RASGEF1A, MRAP, AC012512.1, C12orf43, RP5-928E24.4, BIK, ASXL3, AC005682.6, C1QTNF9, MKRN4P, CDR2, SIAH1, RNF13, ZDHHC15, SAP18, ARMC8P1, SCAND2P
